GO term: positive regulation of AIM2 inflammasome complex assembly
Species: Homo sapiens
Database: Gene Ontology annotations
Description: Any process that activates or increases the frequency, rate or extent of AIM2 inflammasome complex assembly.
Identifier: GO:0140973
Parent terms: is a positive regulation of protein-containing complex assembly; is a regulation of AIM2 inflammasome complex assembly; part of positive regulation of inflammasome-mediated signaling pathway
Regulates: positively regulates AIM2 inflammasome complex assembly
Aspect: biological process
Evidence codes: IEA electronic annotation; ISS sequence or structural similarity

Genes annotated directly (2):
- GBP5 (guanylate binding protein 5): involved in, ISS; IEA
- GBP2 (guanylate binding protein 2): involved in, ISS
